microRNA set: PVR
Species: Homo sapiens
Database: miEAA, NPInter mature

microRNAs (15):
hsa-miR-1243, hsa-miR-1246, hsa-miR-128-3p, hsa-miR-181a-3p, hsa-miR-181b-5p, hsa-miR-181c-3p, hsa-miR-181d-5p, hsa-miR-27a-3p, hsa-miR-27b-3p, hsa-miR-298, hsa-miR-4262, hsa-miR-548a-3p, hsa-miR-548e-3p, hsa-miR-548f-3p, hsa-miR-615-3p
